Human gammaherpesvirus 8 ORF59 (gene: ORF59)
Homo sapiens, Enrichr library Virus-Host PPI P-HIPSTer 2020

Set type: human proteins that interact, or are predicted to interact, with a virus or viral protein
Resource: http://phipster.org/

Genes (15):
- YWHAG (tyrosine 3-monooxygenase/tryptophan 5-monooxygenase activation protein gamma)
- FN1 (fibronectin 1)
- YWHAQ (tyrosine 3-monooxygenase/tryptophan 5-monooxygenase activation protein theta)
- YWHAB (tyrosine 3-monooxygenase/tryptophan 5-monooxygenase activation protein beta)
- GRB2 (growth factor receptor bound protein 2)
- ESR1 (estrogen receptor 1)
- ATM (ATM serine/threonine kinase)
- SRC (SRC proto-oncogene, non-receptor tyrosine kinase)
- YWHAE (tyrosine 3-monooxygenase/tryptophan 5-monooxygenase activation protein epsilon)
- GSK3B (glycogen synthase kinase 3 beta)
- YWHAZ (tyrosine 3-monooxygenase/tryptophan 5-monooxygenase activation protein zeta)
- CSNK2A1 (casein kinase 2 alpha 1)
- YWHAH (tyrosine 3-monooxygenase/tryptophan 5-monooxygenase activation protein eta)
- SFN (stratifin)
- TRIB3 (tribbles pseudokinase 3)
